GO term: gamma-delta T cell lineage commitment
Species: Mus musculus
Database: Gene Ontology annotations
Description: The process in which a pro-T cell becomes committed to becoming a gamma-delta T cell.
Identifier: GO:0002365
Synonyms: gamma-delta T lymphocyte lineage commitment; gamma-delta T-cell lineage commitment; gamma-delta T-lymphocyte lineage commitment
Parent terms: is a T cell lineage commitment; part of gamma-delta T cell differentiation
Aspect: biological process
Evidence codes: IBA biological aspect of ancestor; IDA direct assay

Genes annotated directly (2):
- Scart2 (scavenger receptor family member expressed on T cells 2): acts upstream of or within, IDA (occurs in thymus) PMID:18641307
- Scart1 (scavenger receptor family member expressed on T cells 1): involved in, IBA
